# GO0030553 cgmp binding

Organism: Homo sapiens
Source: miEAA, miRWalk GO mature

microRNAs (4):
- hsa-miR-335-5p
- hsa-miR-26b-5p
- hsa-miR-1-3p
- hsa-miR-192-5p
